kidney failure
Mus musculus, Rat Genome Database disease ontology annotations

A kidney disease characterized by the failure of the kidneys to adequately filter waste products from the blood.

Identifier: DOID:1074
Synonyms: kidney failures; kidney insufficiency; renal failure; renal failures; renal insufficiency; renal unsufficiency
Parent terms: is a kidney disease
Child terms with annotated genes: ARC syndrome (3); autosomal dominant tubulointerstitial kidney disease 4 (1); renal coloboma syndrome (1); progressive myoclonus epilepsy 4 (2); X-linked nephrolithiasis type I (1); acute kidney failure (342); uremia (83); chronic kidney disease (297); HUPRA Syndrome (1); Cardio-Renal Syndrome (3)
Further genes annotated only to more specific terms: 515
Evidence codes: IAGP association of genotype and phenotype; IEP expression pattern; IMP mutant phenotype; ISO sequence orthology

Genes annotated directly (83):
- Ace (angiotensin I converting enzyme): ISO from CTD PMID:9259580
- Acmsd (amino carboxymuconate semialdehyde decarboxylase): ISO PMID:10966936
- Adam10 (a disintegrin and metallopeptidase domain 10): ISO from CTD PMID:32715474
- Agt (angiotensinogen): ISO from CTD PMID:9259580
- Agxt (alanine-glyoxylate aminotransferase): ISO from ClinVar PMID:25741868
- Ambp (alpha 1 microglobulin/bikunin precursor): ISO PMID:18046670
- Amer1 (APC membrane recruitment 1): ISO from ClinVar PMID:19079258
- Apoe (apolipoprotein E): ISO from CTD PMID:20842518
- Asxl3 (ASXL transcriptional regulator 3): ISO from ClinVar PMID:25741868
- Bicc1 (BicC family RNA binding protein 1): ISO from ClinVar PMID:25741868
- Cacna1h (calcium channel, voltage-dependent, T type, alpha 1H subunit): ISO from ClinVar PMID:25741868
- Cd80 (CD80 antigen): ISO PMID:16893502
- Cep290 (centrosomal protein 290): ISO from ClinVar PMID:16682970
- Cftr (CF transmembrane conductance regulator): ISO from ClinVar PMID:12955726
- Col4a4 (collagen, type IV, alpha 4): ISO from ClinVar PMID:25741868
- Col4a5 (collagen, type IV, alpha 5): ISO from ClinVar PMID:10094548
- Col4a6 (collagen, type IV, alpha 6): ISO from ClinVar PMID:23714752
- Coq8b (coenzyme Q8B): ISO from ClinVar PMID:25741868
- Crp (C-reactive protein, pentraxin-related): severity, ISO PMID:20710104
- Cyba (cytochrome b-245, alpha polypeptide): ISO from CTD PMID:23325087
- Cyp24a1 (cytochrome P450, family 24, subfamily a, polypeptide 1): ISO from CTD PMID:8164439
- Drd1 (dopamine receptor D1): ISO PMID:19675531
- Dync2h1 (dynein cytoplasmic 2 heavy chain 1): ISO from ClinVar PMID:23339108
- Edn1 (endothelin 1): ISO from CTD PMID:7967349 | onset, ISO PMID:20888384
- Epo (erythropoietin): ISO from CTD PMID:22013135
- Ercc1 (excision repair cross-complementing rodent repair deficiency, complementation group 1): treatment, ISO PMID:19786980
- Fan1 (FANCD2/FANCI-associated nuclease 1): ISO from ClinVar PMID:25741868
- Fra10ac1 (FRA10A associated CGG repeat 1): ISO from ClinVar PMID:25741868
- Gatm (glycine amidinotransferase (L-arginine:glycine amidinotransferase)): ISO from ClinVar PMID:25741868
- Gfer (growth factor, augmenter of liver regeneration): treatment, ISO PMID:18929838
- Grp (gastrin releasing peptide): ISO PMID:30146822
- Gstk1 (glutathione S-transferase kappa 1): treatment, ISO PMID:28362355
- Hif1a (hypoxia inducible factor 1, alpha subunit): ISO PMID:15583217
- Hnf1b (HNF1 homeobox B): ISO from ClinVar PMID:25741868
- Hsd17b10 (hydroxysteroid (17-beta) dehydrogenase 10): ISO from ClinVar PMID:25741868
- Idh2 (isocitrate dehydrogenase 2 (NADP+), mitochondrial): ISO from CTD PMID:27469509
- Ifna2 (interferon alpha 2): ISO from CTD PMID:3597002
- Ifng (interferon gamma): ISO from CTD PMID:3091246
- Il1b (interleukin 1 beta): IEP PMID:21907489; ISO PMID:20722564
- Inf2 (inverted formin, FH2 and WH2 domain containing): ISO from ClinVar PMID:20023659
- Ins2 (insulin II): ISO from CTD PMID:8606734
- Invs (inversin): ISO from ClinVar PMID:25741868
- Kdm1a (lysine (K)-specific demethylase 1A): ISO from ClinVar PMID:25741868
- Kl (klotho): ISO PMID:10892340
- Lamb2 (laminin, beta 2): ISO from ClinVar PMID:25741868
- Lepr (leptin receptor): ISO from CTD PMID:29988851
- Mefv (Mediterranean fever): ISO from ClinVar PMID:10090880
- Mme (membrane metallo endopeptidase): ISO from CTD PMID:10485324
- Mt1 (metallothionein 1): ISO PMID:16226777
- Mt2 (metallothionein 2): ISO PMID:16226777
- Mthfr (methylenetetrahydrofolate reductase): ISO PMID:20433440
- Nampt (nicotinamide phosphoribosyltransferase): treatment, ISO PMID:25594614
- Nek8 (NIMA (never in mitosis gene a)-related expressed kinase 8): ISO from ClinVar PMID:25741868
- Notch2 (notch 2): ISO from CTD PMID:32715474
- Nox4 (NADPH oxidase 4): ISO from CTD PMID:23325087
- Nphp4 (nephronophthisis 4 (juvenile) homolog (human)): ISO from ClinVar PMID:25741868
- Nphs1 (nephrosis 1, nephrin): severity, ISO PMID:18346151
- Ofd1 (OFD1, centriole and centriolar satellite protein): ISO from ClinVar PMID:16783569
- Parp1 (poly (ADP-ribose) polymerase family, member 1): ISO PMID:19833176
- Pax2 (paired box 2): ISO from ClinVar PMID:20221250
- Phex (phosphate regulating endopeptidase homolog, X-linked): ISO PMID:14693675
- Pkd1 (polycystin 1, transient receptor potential channel interacting): ISO from ClinVar PMID:17574468
- Pkhd1 (polycystic kidney and hepatic disease 1): ISO from ClinVar PMID:15698423
- Pnpo (pyridoxine 5'-phosphate oxidase): ISO from ClinVar PMID:19759001
- Poc1a (POC1 centriolar protein A): ISO from ClinVar PMID:25741868
- Pparg (peroxisome proliferator activated receptor gamma): ISO from CTD PMID:28182703
- Ppargc1a (peroxisome proliferative activated receptor, gamma, coactivator 1 alpha): ISO PMID:22076434
- Ptpn11 (protein tyrosine phosphatase, non-receptor type 11): ISO from ClinVar PMID:11704759
- Ren1 (renin 1 structural): IMP PMID:28533331; ISO from ClinVar
- Rhcg (Rh family C glycoprotein): ISO PMID:17652373
- Sbds (SBDS ribosome maturation factor): ISO from ClinVar PMID:12496757
- Serpinf1 (serine (or cysteine) peptidase inhibitor, clade F, member 1): ISO PMID:16828495
- Slc22a2 (solute carrier family 22 (organic cation transporter), member 2): ISO PMID:21167265
- Slco4c1 (solute carrier organic anion transporter family, member 4C1): ISO PMID:14993604
- Spp1 (secreted phosphoprotein 1): ISO PMID:21034455
- Tbxa2r (thromboxane A2 receptor): treatment, ISO PMID:9893136
- Tlr2 (toll-like receptor 2): ISO PMID:16177646
- Tlr4 (toll-like receptor 4): ISO PMID:16177646; ISO from CTD PMID:27585667
- Tmem67 (transmembrane protein 67): ISO from ClinVar PMID:19466712
- Tnfrsf1b (tumor necrosis factor receptor superfamily, member 1b): severity, ISO PMID:9650354
- Tsc1 (TSC complex subunit 1): ISO from ClinVar PMID:10227394
- Umod (uromodulin): ISO from ClinVar PMID:22237754
- Xdh (xanthine dehydrogenase): IAGP PMID:23024809; IMP PMID:19667249 | treatment, IMP PMID:23137955

Genes annotated directly: ISO from ClinVar (10):
- Cd46 (CD46 antigen, complement regulatory protein)
- Cfi (complement component factor i)
- Col4a1 (collagen, type IV, alpha 1)
- Cubn (cubilin)
- Foxd2 (forkhead box D2)
- Kcna1 (potassium voltage-gated channel, shaker-related subfamily, member 1)
- Lama5 (laminin, alpha 5)
- Pkd2 (polycystin 2, transient receptor potential cation channel)
- Scarb2 (scavenger receptor class B, member 2)
- Slc30a9 (solute carrier family 30 (zinc transporter), member 9)
